Organism: Caenorhabditis elegans
Source: Alliance of Genome Resources curated wild-type expression

Genes expressed here (3):
- hlh-2 (Helix-loop-helix protein hlh-2): (Nematoda Life Stage, immunohistochemistry) PMID:9187144
- nhr-2 (Nuclear hormone receptor family member nhr-2): (Nematoda Life Stage, immunohistochemistry) PMID:9133437
- pal-1 (Homeobox protein pal-1): (Nematoda Life Stage, immunohistochemistry) PMID:11133155

Structure: Cppap
embryonic cell
Identifier: WBbt:0006700
Parent terms: is a embryonic cell
